Set: MP_DECREASED_RENAL_GLOMERULUS_NUMBER
Species: Mus musculus
Database: MSigDB 2026.2.Mm, Mammalian Phenotype Ontology
Description: reduced number of the capillary loops of the kidney that normally function as a filtration unit
Exact source: MP:0004505

Members (32):
- 4933425B07Rik (RIKEN cDNA 4933425B07 gene)
- Agt (angiotensinogen)
- Atp7a (ATPase, copper transporting, alpha polypeptide)
- Bag6 (BCL2-associated athanogene 6)
- Bcl2 (B cell leukemia/lymphoma 2)
- Bmp7 (bone morphogenetic protein 7)
- Bmper (BMP-binding endothelial regulator)
- C1galt1 (core 1 synthase, glycoprotein-N-acetylgalactosamine 3-beta-galactosyltransferase, 1)
- Dlg1 (discs large MAGUK scaffold protein 1)
- Fgfr2 (fibroblast growth factor receptor 2)
- Fgfrl1 (fibroblast growth factor receptor-like 1)
- Foxc2 (forkhead box C2)
- Foxd1 (forkhead box D1)
- Gdnf (glial cell line derived neurotrophic factor)
- Lamc1 (laminin, gamma 1)
- Lgr4 (leucine-rich repeat-containing G protein-coupled receptor 4)
- Lifr (LIF receptor alpha)
- Limk2 (LIM domain kinase 2)
- Mafb (MAF bZIP transcription factor B)
- Mmp14 (matrix metallopeptidase 14 (membrane-inserted))
- Nf1 (neurofibromin 1)
- Pax2 (paired box 2)
- Pbx1 (pre B cell leukemia homeobox 1)
- Pds5a (PDS5 cohesin associated factor A)
- Ptgs2 (prostaglandin-endoperoxide synthase 2)
- Ret (ret proto-oncogene)
- Tcf21 (transcription factor 21)
- Trps1 (transcriptional repressor GATA binding 1)
- Vegfa (vascular endothelial growth factor A)
- Wnt11 (WNT family member 11)
- Wnt4 (WNT family member 4)
- Zmym2 (zinc finger, MYM-type 2)
